Visceral neuropathy familial
Homo sapiens, Enrichr library Rare Diseases AutoRIF ARCHS4 Predictions

Set type: genes associated with a disease
Resource: https://amp.pharm.mssm.edu/geneshot/

Genes (200):
HK3, RIN2, ENG, TGOLN2, APOL2, LY96, RGS4, SLC41A2, F10, PHKG1, MCOLN1, XCL2, FPR3, GPR137B, TAGLN, MMP9, EVA1A, RNASEK-C17orf49, SLC38A4, SLC43A2, ARHGAP31, C3AR1, GLS, CEBPB, TOM1,
GCG, CSF1R, SQOR, SLC15A3, HEXA, DPP4, CD99, TNFRSF1B, CMKLR1, QPCT, TMEM176A, LAPTM5, TYMP, KCTD12, GSTO1, TNFRSF9, SLC30A8, PIK3R5, PILRA, IFI35, ATP6V0D1, TMEM127, PLAUR, SUSD6, TFEB,
FCER1G, ATP6AP2, CCR1, IL10RB, IFIH1, CXCL16, FTL, LILRB5, ENPP2, CLEC5A, MGAT1, IRAK2, MYH11, IFI30, RFX6, MYL9, LGALS9, STAT2, MAN1A1, EPSTI1, MBOAT4, GPR84, HEXB, ANXA7, TLR2,
CALCOCO2, TMEM59, SLAMF8, TACC1, NCF2, CD40, ELL2, MRC1, TNFAIP8, LACTB, SPI1, CRYBA2, VSIG4, PTAFR, RNH1, CNN1, DEPP1, ADORA2A, MAFB, CFC1, MVP, LILRB2, CD68, GRN, PRKCD,
RHOG, SCGB2A1, PARM1, CTBS, ATP6V0E1, DRAM1, TM4SF4, ARPC4, ICAM1, CPQ, TMEM61, FAM114A1, SLC2A6, GLIPR2, PPM1M, MYD88, LILRB1, ITGAX, CBX6, HCK, NFKB2, VPS37A, CD163, MAN2B1, IRF5,
EMP3, NAGK, TCIRG1, CTSA, PCSK2, NINJ1, CPE, MOB1B, LOXL4, AMPD3, SMPD1, HLA-A, GNS, NPC2, RP11-74D7.1, CCL7, CYSTM1, HSD17B14, RELB, RASSF4, LILRA6, PEMT, SIGLEC9, MSC, CTSL,
MAN2B2, UCN3, ARHGAP1, PAPSS2, TRIM21, GK, PDK4, RAP1A, RNASEK, COXFA4L3, TMEM176B, TMBIM1, EMILIN2, SIL1, GC, CTSB, TMED4, LGMN, TNS3, SCGN, CD14, FCGRT, CD59, TNIP1, SEC22B,
CD63, BCL3, GCH1, GPX3, CTSZ, SCG5, SLC7A7, MYLK, ARFGEF3, SELENOM, RNASE4, NPL, CAPG, GPR119, ELAPOR1, CDC42EP3, NAA20, A1CF, LILRB4, OSCAR, CCR5, CHGB, PLEKHO2, SSR4, IFNGR2
